GO term: GID complex
Species: Mus musculus
Database: Gene Ontology annotations
Description: A protein complex with ubiquitin ligase activity that, in Saccharomyces cerevisiae, is involved in proteasomal degradation of fructose-1,6-bisphosphatase (FBPase) and phosphoenolpyruvate carboxykinase during the transition from gluconeogenic to glycolytic growth conditions. It appears to play a broader role in cellular homeostasis and development in other species.
Identifier: GO:0034657
Synonyms: C-terminal to LisH complex; CTLH complex
Parent terms: is a ubiquitin ligase complex
Aspect: cellular component
Evidence codes: IBA biological aspect of ancestor; ISS sequence or structural similarity

Genes annotated directly (1):
- Armc8 (armadillo repeat containing 8): part of, ISS; IBA

Genes annotated directly: part of, IBA (6):
- Ranbp10 (RAN binding protein 10)
- Rmnd5a (required for meiotic nuclear division 5 homolog A)
- Wdr26 (WD repeat domain 26)
- Maea (macrophage erythroblast attacher)
- Rmnd5b (required for meiotic nuclear division 5 homolog B)
- Ranbp9 (RAN binding protein 9)
